# PMC9540316-PCMR-35-369-s003.xlsx-G MSK-IMPACT Mutations-Hugo Symbol SIK1

Organism: Homo sapiens
Source: Enrichr library Rummagene kinases
Set type: gene sets mined from supplementary tables of open-access papers
Resource: https://rummagene.com/

Genes (132):
- BCL2L1 (BCL2 like 1)
- JUN (Jun proto-oncogene, AP-1 transcription factor subunit)
- ERCC5 (ERCC excision repair 5, endonuclease)
- FGFR1 (fibroblast growth factor receptor 1)
- FANCA (FA complementation group A)
- GLI1 (GLI family zinc finger 1)
- ERBB2 (erb-b2 receptor tyrosine kinase 2)
- ARID2 (AT-rich interaction domain 2)
- FLT4 (fms related receptor tyrosine kinase 4)
- MET (MET proto-oncogene, receptor tyrosine kinase)
- NKX2-1 (NK2 homeobox 1)
- KDM5A (lysine demethylase 5A)
- FLT1 (fms related receptor tyrosine kinase 1)
- NTRK2 (neurotrophic receptor tyrosine kinase 2)
- ATRX (ATRX chromatin remodeler)
- PIM1 (Pim-1 proto-oncogene, serine/threonine kinase)
- CDKN2A (cyclin dependent kinase inhibitor 2A)
- KIT (KIT proto-oncogene, receptor tyrosine kinase)
- KMT2A (lysine methyltransferase 2A)
- NRAS (NRAS proto-oncogene, GTPase)
- EPHB1 (EPH receptor B1)
- H3C14 (H3 clustered histone 14)
- PIK3R3 (phosphoinositide-3-kinase regulatory subunit 3)
- CASP8 (caspase 8)
- ETV1 (ETS variant transcription factor 1)
- AXIN2 (axin 2)
- ERBB3 (erb-b2 receptor tyrosine kinase 3)
- FGF3 (fibroblast growth factor 3)
- NCOA3 (nuclear receptor coactivator 3)
- FAT1 (FAT atypical cadherin 1)
- KDM5C (lysine demethylase 5C)
- FH (fumarate hydratase)
- KMT2D (lysine methyltransferase 2D)
- CIC (capicua transcriptional repressor)
- EIF1AX (eukaryotic translation initiation factor 1A X-linked)
- APC (APC regulator of Wnt signaling pathway)
- TP53 (tumor protein p53)
- PIK3CD (phosphatidylinositol-4,5-bisphosphate 3-kinase catalytic subunit delta)
- MED12 (mediator complex subunit 12)
- PIK3CA (phosphatidylinositol-4,5-bisphosphate 3-kinase catalytic subunit alpha)
- BARD1 (BRCA1 associated RING domain 1)
- RAF1 (Raf-1 proto-oncogene, serine/threonine kinase)
- NOTCH3 (notch receptor 3)
- CD79B (CD79b molecule)
- GRIN2A (glutamate ionotropic receptor NMDA type subunit 2A)
- EIF1AY (eukaryotic translation initiation factor 1A Y-linked)
- CDH1 (cadherin 1)
- KDR (kinase insert domain receptor)
- RAD50 (RAD50 double strand break repair protein)
- ABRAXAS1 (abraxas 1, BRCA1 A complex subunit)
- FUBP1 (far upstream element binding protein 1)
- SF3B1 (splicing factor 3b subunit 1)
- IGF1R (insulin like growth factor 1 receptor)
- KMT2C (lysine methyltransferase 2C)
- IRS1 (insulin receptor substrate 1)
- DICER1 (dicer 1, ribonuclease III)
- BRAF (B-Raf proto-oncogene, serine/threonine kinase)
- GATA3 (GATA binding protein 3)
- POLE (DNA polymerase epsilon, catalytic subunit)
- ZFHX3 (zinc finger homeobox 3)
- PRKN (parkin RBR E3 ubiquitin protein ligase)
- TENT5C (terminal nucleotidyltransferase 5C)
- AURKB (aurora kinase B)
- ERCC2 (ERCC excision repair 2, TFIIH core complex helicase subunit)
- CTNNB1 (catenin beta 1)
- PTEN (phosphatase and tensin homolog)
- VTCN1 (V-set domain containing T cell activation inhibitor 1)
- PTCH1 (patched 1)
- PIK3CB (phosphatidylinositol-4,5-bisphosphate 3-kinase catalytic subunit beta)
- NFE2L2 (NFE2 like bZIP transcription factor 2)
- TP63 (tumor protein p63)
- NSD3 (nuclear receptor binding SET domain protein 3)
- CREBBP (CREB binding lysine acetyltransferase)
- ERG (ETS transcription factor ERG)
- MAP2K2 (mitogen-activated protein kinase kinase 2)
- SMARCA4 (SWI/SNF related BAF chromatin remodeling complex subunit ATPase 4)
- HRAS (HRas proto-oncogene, GTPase)
- AXL (AXL receptor tyrosine kinase)
- NOTCH1 (notch receptor 1)
- JAK1 (Janus kinase 1)
- H3C15 (H3 clustered histone 15)
- CBL (Cbl proto-oncogene)
- INPPL1 (inositol polyphosphate phosphatase like 1)
- CUL3 (cullin 3)
- GATA1 (GATA binding protein 1)
- CTCF (CCCTC-binding factor)
- IL7R (interleukin 7 receptor)
- COP1 (COP1 E3 ubiquitin ligase)
- PREX2 (phosphatidylinositol-3,4,5-trisphosphate dependent Rac exchange factor 2)
- FGFR2 (fibroblast growth factor receptor 2)
- HGF (hepatocyte growth factor)
- JAK3 (Janus kinase 3)
- SPRED1 (sprouty related EVH1 domain containing 1)
- MGA (MAX dimerization protein MGA)
- MAP3K1 (mitogen-activated protein kinase kinase kinase 1)
- TP53BP1 (tumor protein p53 binding protein 1)
- KRAS (KRas proto-oncogene, GTPase)
- PIK3C2G (phosphatidylinositol-4-phosphate 3-kinase catalytic subunit type 2 gamma)
- PLCG2 (phospholipase C gamma 2)
- PTPRS (protein tyrosine phosphatase receptor type S)
- RAD51B (RAD51 paralog B)
- ERBB4 (erb-b2 receptor tyrosine kinase 4)
- RPTOR (regulatory associated protein of MTOR complex 1)
- FGFR4 (fibroblast growth factor receptor 4)
- PIK3R1 (phosphoinositide-3-kinase regulatory subunit 1)
- SETD2 (SET domain containing 2, histone lysine methyltransferase)
- IKZF1 (IKAROS family zinc finger 1)
- RAC1 (Rac family small GTPase 1)
- NF1 (neurofibromin 1)
- CDK8 (cyclin dependent kinase 8)
- EP300 (EP300 lysine acetyltransferase)
- B2M (beta-2-microglobulin)
- ANKRD11 (ankyrin repeat domain 11)
- PIK3C3 (phosphatidylinositol 3-kinase catalytic subunit type 3)
- H3C13 (H3 clustered histone 13)
- HNF1A (HNF1 homeobox A)
- NF2 (NF2, moesin-ezrin-radixin like (MERLIN) tumor suppressor)
- MST1R (macrophage stimulating 1 receptor)
- PMS2 (PMS1 homolog 2, mismatch repair system component)
- IRS2 (insulin receptor substrate 2)
- MUTYH (mutY DNA glycosylase)
- RXRA (retinoid X receptor alpha)
- BCL6 (BCL6 transcription repressor)
- MSH6 (mutS homolog 6)
- TERT (telomerase reverse transcriptase)
- NTRK3 (neurotrophic receptor tyrosine kinase 3)
- BAP1 (BRCA1 associated deubiquitinase 1)
- TET2 (tet methylcytosine dioxygenase 2)
- UPF1 (UPF1 RNA helicase and ATPase)
- CRLF2 (cytokine receptor like factor 2)
- MCL1 (MCL1 apoptosis regulator, BCL2 family member)
- PTPRT (protein tyrosine phosphatase receptor type T)

Study: PMC9540316
